Organism: Homo sapiens
Source: ChEA3 tissue library, prostate
Content: genes co-expressed with the factor in samples of this tissue

Co-expressed genes (300):
CD2, PTPN22, C1orf162, ZDHHC18, LAPTM5, LCK, ZNF683, PYHIN1, XKR8, LLNLF-173C4.2, KCNA3, THEMIS2, CD52, CD53, RBP7, DDX11L9, DYNLT4, SLC1A7, GBP5, GFAP, TNFRSF1B, PHC2, KCNAB2, ZFP69, INKA2,
PADI2, CA6, DENND2D, KCNA2, CCDC17, SLC66A1, CD160, ARMH1, CD101, GFI1, RP11-345P4.6, FCGR1BP, TNFRSF8, TERB2, ADORA3, SPATA1, CD58, GPR61, FHL3, PTGES3P1, TAL1, MCOLN2, CIROZ, NADK, FCRL2,
ELOCP19, UBXN11, MDS2, FGR, SMAP2, ANKRD55, CTRC, TSSK3, DPYD, TFAP2E, SMIM1, OR7A5, FCRL6, RP11-767N6.2, UBXN10, AMPD2, FAAHP1, FTH1P22, TLCD4-RWDD3, RSPO1, EXTL1, BMP8A, CFAP299, ST6GALNAC3, RP11-1348G14.1,
TMEM221, FCRL1, S1PR1, TMIGD3, ANO7L1, PTAFR, FOXD2, APOC1P1, RP11-231P20.5, RPS15AP10, SHISAL2A, MASP2, RP5-1052I5.2, CYB561D1, RP11-58A11.2, RP11-182I10.1, RAB42, CPLANE2, AGMAT, RHCE, DCDC2B, RPEP3, NPPA, CC2D1B, CD1C,
SLC22A15, BEND5, RP11-460I13.6, OXCT2, SPAG17, FAM110D, C1QTNF12, PPM1J, SLC25A34, ELMOD1, SVBP, GPATCH3, FAM229A, BCL2L15, TSEN15P2, NAP1L4P1, RP1-125I3.4, SLC5A9, NECAP2, HTR3B, AGO4, ANKRD34A, MYBPC3, CSF3R, PLA2G5,
CD1D, CIMAP2, SYT6, HSD3BP4, NUDT17, TMEM53, PLA2G2C, COL24A1, PAFAH2, TNNI3K, FNDC7, RP11-175P13.3, RP4-635E18.9, CORT, HTR1D, RP3-476K8.4, ZBTB17, RP11-182I10.2, CTSS, PHTF1, UTS2, PLPPR4, AIM2, INPP5B, ANKRD35,
PLA2G2D, RP11-4K3__A.3, STK40, ATXN7L2, ERICH3, C1orf50, FBXO6, PPP1R8P1, TIPE2, RPS6KA1, PADI4, FCGR1CP, SEPTIN14, GMEB1, CASP9, RP11-403I13.10, HSPE1P25, INSL3, RP11-430G17.1, MNDA, RP11-272L13.4, VTCN1, RP11-490K7.4, FCER1A, ZIM3,
TMEM234, TEKT2, CD1B, CYP21A1P, SH2D2A, RP11-108M9.5, TSLIG1, MT2P1, RP4-717I23.2, RP11-272L13.2, RP5-1065J22.2, CIMIP5, NDE1P2, SMIM12, TMEM39B, RP11-347J14.4, RP11-190A12.7, RAD1P2, CAGE1, KIF17, S100A9, DIRAS3, LURAP1, MTX1LP, CCDC163,
MRPL53P1, TRIM62, AUNIP, MYCL, OR10J2P, RP11-363H12.1, RP4-604A21.1, FCRL3, NRBF2P3, IL23R, CYCSP51, MKNK1, SLC2A3P2, RP11-413E1.2, RP5-908D6.1, RP5-892F13.2, RP11-666A1.7, RP4-641G12.3, MPTX1, RP5-1118D24.2, HMGN1P5, CNR2, RP11-531F16.3, CHIAP1, UBQLN4P1,
BLACE, PLEKHM2, RP11-404O13.4, CD1A, PRDM14, SLC30A2, RP11-335E14.1, RP1-228H13.2, RP5-1053E7.3, OR6K1P, TTC24, RP11-558F24.2, RXFP4, AKR1B10P2, RP5-1155K23.4, RPL26P9, GDPD2, ALPL, ABC13-48559800H2.1, FPGT-TNNI3K, MIIP, DPPA2, NOC2LP2, AL445183.1, RPS3AP12,
RPS13P2, LLNLF-173C4.1, SLC2A14, RP11-451O13.1, AP4B1, YTHDF2P1, ANKRD13C-DT, BDKRB1, ZNF691, HPCAL4, MCOLN3, RP4-620F22.3, EVA1B, ZFP69B, SPOCD1, KB-1980E6.2, RHD, DDX11L1, COX6CP13, CALML6, XXBAC-BPG111L9.8, GIPC2, TTC22, ODCP, GJA9,
PRAMEF1, RP11-603J24.7, SPATA21, MAP2K4P1, ZSWIM5, RP3-477M7.5, PADI6, RP5-859M6.1, ETV3L, AQP10, DNAJB7, CTBP2P8, CCL16, RP11-570L14.1, FAM167B, RPS15AP6, KRT18P57, STXBP3, E2F2, RASGRP4, TMA16P2, DRAM2, S100A7A, CZIB, SEC63P1

Transcription factor: RUNX3 (RUNX family transcription factor 3)
